BL8230 (TOP3A)
Homo sapiens, Harmonizome dataset NURSA Protein Complexes

Set type: protein complex
Association: protein-protein complex associations by identification of protein in complex recovered using IP-MS
Measurement: protein complex by immuno-precipitation followed by mass spectrometry

Genes (289):
NOP58, PATL1, EIF3B, TSEN34, HSP90AB1, RBM25, HSPA14, POLR1C, CNOT9, KIF2C, HDLBP, INTS1, PRPF19, HSPA1B, HNRNPD, GAPVD1, HSP90B1, DDB1, CEP170, AIP, RPL18, DDX5, NSD3, NPM1, ACTB,
NFRKB, TBL1XR1, RMDN2, TUBB4B, KIF23, ACTL6A, DDX21, CDC5L, IQGAP1, MAP7, GTF2IRD1, RPRD2, DDX39A, TLN1, KIF11, CDK9, EXOSC6, TTK, HRNR, RPL6, EIF4A3, PTBP1, CLASP1, TUBB, KIF14,
FASN, CCT8, NUP107, GAPDH, MTA2, CAND1, HNRNPM, UCHL5, CCAR1, MSH2, EIF2B4, TMPO, H1-3, RPL10A, SCRIB, TRIP13, RFC3, DDX3Y, NUMA1, NFATC2IP, TUBA1B, YWHAG, CNOT2, BAG6, EIF3CL,
RBM39, GTSE1, ILF2, ZC3HAV1, NAT10, CCT3, G3BP1, GTF3C4, EIF3D, PNO1, RBM14, MATR3, HLTF, NOM1, SEPTIN2, HSPB1, EEF1A1, EEF1A2, FYTTD1, KPNB1, EIF4A1, ACTR5, PUM1, RBM10, WDR5,
DAZAP1, RANGAP1, LARS1, CNN2, ELF2, NUCLEOLIN, RPL11, EIF4A2, HAUS6, RPL14, ACTC1, CTNNA1, GATAD2B, EXOSC4, RPLP0, RFC1, DNM2, IPO5, CLINT1, RUVBL2, DNTTIP1, DDX17, PICALM, PDCD6IP, CCT2,
TJP2, LYZ, COPG1, NUP160, PDXDC1, NEFM, TOP2B, HELLS, PRDX1, TARDBP, TFIP11, UBAP2L, TRIM21, DCD, CTNND1, TUBA3E, EP400, RPL4, LMNA, INTS4, PDS5A, HNRNPK, RUVBL1, SP1, TRIM25,
DIDO1, EIF3E, HSPA6, SMC3, CHERP, RPS4X, RIF1, FEN1, KIF5B, EPRS1, BAG3, HNRNPU, AHCTF1, CHTF18, WNK1, PCBP1, TUBGCP3, DDX27, NACC1, TOP2A, CLASP2, PARP1, RRM2, H1-1, ARHGEF2,
RPL8, UBE2S, HCFC1, SF3B3, RACGAP1, IGFBP3, ILF3, DDX42, FLYWCH2, RPL7, GTF3C5, TAF5, INTS6, XPO1, TOP1, RPS8, CNOT1, ARFGAP2, NOP9, CDC6, RPL29, EXOSC9, PKP3, ANXA1, CKAP5,
KHDRBS1, U2SURP, TRRAP, EFTUD2, PCBP2, NDRG1, ELAVL1, RABGAP1, ETS2, HSPD1, CCT6A, IPO7, XRCC6, EEF1G, SFPQ, DDX31, KIFC1, MTREX, MYO1E, EIF3L, ZMYM1, AKAP8L, EXOSC10, HSPA1L, RPL13,
DDX52, TRIM29, CNOT11, JUP, PRPF8, SNRNP200, SCYL2, NDE1, PUF60, POLDIP3, DSP, TRIM28, FIP1L1, MED23, NOLC1, RTF1, HSPA5, KIF5C, KLF4, BARD1, MKI67, SMARCA5, PLOD3, DMAP1, RPL7A,
MOB1A, NUP153, HSPA8, MAD1L1, RFC4, SF3A1, PRDX2, DIAPH3, CHD8, DDX46, C4B, PHF8, HNRNPA1, RRN3, GTF3C3, DHX9, KLC2, H1-10, PIK3CA, RFC2, COPZ1, AKAP8, PRDX6, COIL, API5,
PRPF40A, SRRT, MAGED2, ATAD5, EIF2S1, GTF2I, EIF4G1, HNRNPH2, ZBTB5, RPS27A, HSP90AA1, SEPTIN9, VIM, CCAR2
